APP-related cerebral amyloid angiopathy
Homo sapiens, DISEASES (Jensen lab), knowledge channel; confidence from 1 to 5

A cerebral amyloid angiopathy that has material basis in an autosomal dominant mutation of APP on chromosome 21q21.3.

Identifier: DOID:0070028
Synonyms: Cerebral Amyloid Angiopathy, App-Related; Cerebral Hemorrhage with Amyloidosis, Hereditary, Dutch Type; cerebroarterial amyloidosis, APP-related; HCHWAD; hereditary amyloidosis with cerebral hemorrhage, Dutch variant
Parent terms: is a autosomal dominant disease; is a Cerebral Hemorrhage; is a Familial Amyloidosis; is a cerebral amyloid angiopathy

Genes annotated directly: confidence 4, AmyCo (5):
SERPINA3 APOE APP CST3 APCS
